microRNA set: GO0071425 hemopoietic stem cell proliferation
Species: Mus musculus
Database: miEAA, miRWalk GO mature

microRNAs (2):
mmu-miR-16-5p mmu-miR-15a-5p
